Organism: Homo sapiens
Source: miEAA, NPInter mature

microRNAs (1):
- hsa-miR-186-3p

microRNA set: CTD-2550O8
